Organism: Mus musculus
Source: Mouse Genome Informatics, Mammalian Phenotype annotations of single-gene genotypes

Genes whose perturbation gives this phenotype (3):
- Atp1a3 (ATPase, Na+/K+ transporting, alpha 3 polypeptide): Atp1a3<Myk>/Atp1a3<+> PMID:22025725
- Cdk5r1 (cyclin dependent kinase 5, regulatory subunit 1): Cdk5r1<tm1Lht>/Cdk5r1<tm1Lht> PMID:20832057
- Psmc5 (protease (prosome, macropain) 26S subunit, ATPase 5): Psmc5<tm1.1Itl>/Psmc5<tm1.1Itl> PMID:29217409

Phenotype: abnormal sensitization to xenobiotic
anomaly in the process in which a progressive amplification of a behavioral response follows repeated administration of a xenobiotic
Identifier: MP:0011624
Parent terms: is a abnormal behavioral response to xenobiotic; is a abnormal sensitization
